microRNA set: GO0007052 mitotic spindle organization
Species: Homo sapiens
Database: miEAA, miRWalk GO mature

microRNAs (57):
- hsa-let-7b-5p
- hsa-let-7e
- hsa-let-7e-5p
- hsa-miR-1-3p
- hsa-miR-101-3p
- hsa-miR-103a-3p
- hsa-miR-10a-5p
- hsa-miR-122-5p
- hsa-miR-1226-3p
- hsa-miR-124-3p
- hsa-miR-1250-5p
- hsa-miR-126-3p
- hsa-miR-1260b
- hsa-miR-130b-3p
- hsa-miR-132-3p
- hsa-miR-149-5p
- hsa-miR-16-5p
- hsa-miR-183-5p
- hsa-miR-186-5p
- hsa-miR-18a-3p
- hsa-miR-192-5p
- hsa-miR-193b-3p
- hsa-miR-196a-5p
- hsa-miR-21-5p
- hsa-miR-215-5p
- hsa-miR-22-5p
- hsa-miR-221-3p
- hsa-miR-222-3p
- hsa-miR-223-3p
- hsa-miR-26b-5p
- hsa-miR-27a-3p
- hsa-miR-29a-3p
- hsa-miR-30a-5p
- hsa-miR-30c-5p
- hsa-miR-31-3p
- hsa-miR-320a-3p
- hsa-miR-324-3p
- hsa-miR-324-5p
- hsa-miR-328-3p
- hsa-miR-339-5p
- hsa-miR-340-5p
- hsa-miR-34a-5p
- hsa-miR-376a-3p
- hsa-miR-376a-5p
- hsa-miR-423-3p
- hsa-miR-455-3p
- hsa-miR-484
- hsa-miR-500a-3p
- hsa-miR-615-3p
- hsa-miR-744-5p
- hsa-miR-9-5p
- hsa-miR-92a-3p
- hsa-miR-92b-3p
- hsa-miR-93-3p
- hsa-miR-941
- hsa-miR-96-5p
- hsa-miR-98-5p
